# SHISA5

Organism: Homo sapiens
Source: miEAA, NPInter precursor

microRNAs (3):
hsa-mir-1296, hsa-mir-448, hsa-mir-6807
